Shewanella frigidimarina NCIMB 400: curated Gene Ontology annotations
Source: UniProt-GOA
Evidence codes: EXP inferred from experiment; ISS sequence or structural similarity

periplasmic space (cellular component, GO:0042597)
- ifcA (Probable fumarate reductase Ifc3): located in, EXP PMID:10455032
- cctA (Tetraheme c-type cytochrome): located in, EXP PMID:10861223
- fccA (Fumarate reductase (cytochrome)): located in, EXP PMID:8093012

glycerol kinase activity (molecular function, GO:0004370)
- glpK (Glycerol kinase): enables, ISS

transaldolase activity (molecular function, GO:0004801)
- tal (Transaldolase): enables, ISS

glycerol metabolic process (biological process, GO:0006071)
- glpK: involved in, ISS
